Organism: Homo sapiens
Source: Orphanet rare diseases and associated genes

Associated genes (4):
- EDARADD (EDAR associated via death domain): disease-causing germline mutation(s)
- EDAR (ectodysplasin A receptor): disease-causing germline mutation(s)
- CSTB (cystatin B): disease-causing germline mutation(s), PMID:30425301
- WNT10A (Wnt family member 10A): disease-causing germline mutation(s)

Disease: Autosomal recessive hypohidrotic ectodermal dysplasia
Identifier: ORPHA:248
Parent terms: is a Hypohidrotic ectodermal dysplasia
